# Prdm5 (PR domain containing 5)

Organism: Mus musculus
Source: TransmiR v3, ChIP-seq

Level 1: binding at a predicted promoter (15):
mmu-mir-6956 mmu-mir-1969 mmu-mir-542 mmu-mir-450a-1 mmu-mir-1231 mmu-mir-7664 mmu-mir-21c mmu-mir-450a-2 mmu-mir-7029 mmu-mir-450b mmu-mir-6952 mmu-mir-6236 mmu-mir-5618 mmu-mir-7025 mmu-mir-5135

Level 2: binding at a promoter supported by high-throughput data (8):
- mmu-let-7b
- mmu-let-7c-2
- mmu-mir-15a
- mmu-mir-16-1
- mmu-mir-1903
- mmu-mir-6359
- mmu-mir-6897
- mmu-mir-7687
